Organism: Xenopus tropicalis
Source: Gene Ontology annotations
Aspect: biological process
Evidence codes: IEA electronic annotation

Genes annotated directly (1):
- osr1 (odd-skipped related transcription factor 1): acts upstream of or within, IEA

GO term: pronephric nephron tubule epithelial cell differentiation
The process in which relatively unspecialized cells acquire specialized structural and/or functional features that characterize the cells of the pronephric nephron tubule as it progresses from its formation to the mature state.
Identifier: GO:0035778
Parent terms: is a nephron tubule epithelial cell differentiation; part of pronephric nephron tubule development
